Organism: Homo sapiens
Source: miEAA, miRWalk GO mature

microRNAs (39):
- hsa-let-7b-5p
- hsa-miR-1-3p
- hsa-miR-101-3p
- hsa-miR-10a-5p
- hsa-miR-1180-3p
- hsa-miR-122-5p
- hsa-miR-1226-3p
- hsa-miR-124-3p
- hsa-miR-142-3p
- hsa-miR-145-5p
- hsa-miR-148b-3p
- hsa-miR-155-5p
- hsa-miR-16-5p
- hsa-miR-17-3p
- hsa-miR-185-5p
- hsa-miR-186-5p
- hsa-miR-193b-3p
- hsa-miR-194-5p
- hsa-miR-197-3p
- hsa-miR-199a-5p
- hsa-miR-21-5p
- hsa-miR-210-3p
- hsa-miR-221-3p
- hsa-miR-26b-5p
- hsa-miR-30a-5p
- hsa-miR-30b-5p
- hsa-miR-30c-5p
- hsa-miR-320a-3p
- hsa-miR-324-3p
- hsa-miR-335-5p
- hsa-miR-378a-3p
- hsa-miR-423-5p
- hsa-miR-484
- hsa-miR-562
- hsa-miR-615-3p
- hsa-miR-652-3p
- hsa-miR-744-5p
- hsa-miR-92a-3p
- hsa-miR-93-5p

microRNA set: GO0090103 cochlea morphogenesis
